GO term: regulation of cytoskeleton organization
Species: Rattus norvegicus
Database: Gene Ontology annotations
Description: Any process that modulates the frequency, rate or extent of the formation, arrangement of constituent parts, or disassembly of cytoskeletal structures.
Identifier: GO:0051493
Synonyms: regulation of cytoskeleton organisation
Parent terms: is a regulation of organelle organization
Regulates: regulates cytoskeleton organization
Child terms with annotated genes: regulation of actin cytoskeleton organization (348); negative regulation of cytoskeleton organization (170); positive regulation of cytoskeleton organization (198); regulation of microtubule cytoskeleton organization (176)
Aspect: biological process
Further genes annotated only to more specific terms: 527
Evidence codes: IBA biological aspect of ancestor; IDA direct assay; IEA electronic annotation; ISO sequence orthology; ISS sequence or structural similarity; TAS traceable author statement

Genes annotated directly (15):
- Syde1 (synapse defective Rho GTPase activating protein 1): involved in, IEA; ISO
- Taok1 (TAO kinase 1): involved in, IDA PMID:14517247; IBA
- Capn6 (calpain 6): involved in, ISS; ISO
- Pak2 (p21 (RAC1) activated kinase 2): involved in, IEA; ISO
- Mycbp2 (MYC binding protein 2): acts upstream of or within, ISO
- Plxnb1 (plexin B1): involved in, IEA; ISO
- Nexn (nexilin (F actin binding protein)): involved in, ISS; ISO
- Dynlt1 (dynein light chain Tctex-type 1): involved in, IDA PMID:15992542
- Mark2 (microtubule affinity regulating kinase 2): involved in, IDA PMID:14517247
- Spata4 (spermatogenesis associated 4): involved in, IBA
- LOC103691261 (sperm flagellar protein 1-like): involved in, IBA
- Mapk3 (mitogen activated protein kinase 3): involved in, TAS PMID:19565474; IEA
- Mapk1 (mitogen activated protein kinase 1): involved in, TAS PMID:19565474; IEA
- Stmn3 (stathmin 3): involved in, ISO; ISS PMID:17135267
- ENSRNOG00000067941: involved in, IEA

Genes annotated directly: involved in, ISO (6):
Arhgef5, Cdk5r2, Cln3, Diaph1, F11r, Tjp1
